# cataract 12 multiple types

Organism: Rattus norvegicus
Source: Rat Genome Database disease ontology annotations
Evidence codes: ISO sequence orthology

A cataract that has material basis in heterozygous mutation in the gene encoding beaded filament structural protein-2 (BFSP2) on chromosome 3q22.

Genes annotated directly (1):
- Bfsp2 (beaded filament structural protein 2): ISO from CTD; ISO from OMIM; ISO from ClinVar PMID:10729115

Identifier: DOID:0110239
Synonyms: autosomal dominant cataract, multiple types 1; BFSP2-RELATED CONDITION; CTRCT12
Parent terms: is a autosomal dominant disease; is a cataract
